Monachus monachus: curated Gene Ontology annotations
Source: UniProt-GOA
Evidence codes: ISS sequence or structural similarity

NADH dehydrogenase (ubiquinone) activity (molecular function, GO:0008137)
- MT-ND4L (NADH-ubiquinone oxidoreductase chain 4L): enables, ISS

mitochondrial inner membrane (cellular component, GO:0005743)
- MT-CYB (Cytochrome b): located in, ISS
- MT-ND4L: located in, ISS

respiratory chain complex I (cellular component, GO:0045271)
- MT-ND4L: part of, ISS
